lipoate metabolic process
Escherichia coli K-12, Gene Ontology annotations

The chemical reactions and pathways involving lipoate, 1,2-dithiolane-3-pentanoate, the anion derived from lipoic acid.

Identifier: GO:0009106
Synonyms: lipoate metabolism; lipoic acid metabolic process; lipoic acid metabolism
Parent terms: is a fatty acid metabolic process; is a sulfur compound metabolic process
Child terms with annotated genes: lipoate biosynthetic process (2)
Aspect: biological process
Evidence codes: IMP mutant phenotype

Genes annotated directly (1):
- lipB (lipoyl(octanoyl) transferase): acts upstream of or within, IMP PMID:1655709

Further genes annotated to more specific terms (1):
- lipA (lipoyl synthase)
